thyroid dyshormonogenesis 1
Rattus norvegicus, Rat Genome Database disease ontology annotations

A familial thyroid dyshormonogenesis that has material basis in homozygous or compound heterozygous mutation in SLC5A5 on chromosome 19p13.11.

Identifier: DOID:0112185
Synonyms: genetic defect in thyroid hormonogenesis 1; Hypothyroidism, Congenital, due to Dyshormonogenesis, 1; iodide accumulation, transport, or trapping defect; iodine accumulation, transport, or trapping defect; SLC5A5-RELATED CONDITION; TDH1
Parent terms: is a autosomal recessive disease; is a familial thyroid dyshormonogenesis
Evidence codes: ISO sequence orthology

Genes annotated directly (1):
- Slc5a5 (solute carrier family 5 member 5): ISO from CTD; ISO from OMIM; ISO from ClinVar PMID:10487695
